Vascular endothelial growth factor receptor (VEGFR)
Therapeutic Target Database, successful target

Class: Kinase

Drugs by highest clinical status
Approved: Fruquintinib (inhibitor); Intedanib (modulator)
Phase 3: KH-902 (modulator); ABP 938; Sulfatinib (inhibitor)
Phase 2: BFH-772 (agonist); ASP-8477 (modulator); Vorolanib; BAY-57-9352 (inhibitor); X-82 (inhibitor); XL-820 (inhibitor)
Phase 1/2: AG-013958 (inhibitor); AIV001
Phase 1: XL092
Discontinued in Phase 1: HuMV833
Terminated: Genevx (modulator); ZD-4190 (modulator); RG-8803 (inhibitor); AZD-9935 (antagonist)
